PLPBP (Homo sapiens): relations recorded in curated interaction databases

PLPBP interacts with AAR2 (BioGRID) [PMID 28515276]; ADI1 (BioGRID) [PMID 26344197]; AHSA1 (BioGRID) [PMID 22863883]; ALDH16A1 (BioGRID) [PMID 35831314]; ANAPC15 (IntAct/BioGRID) [PMID 26496610]; ARFIP1 (BioGRID) [PMID 26344197, 35831314]; ARHGAP36 (IntAct/BioGRID) [PMID 32203420]; ASB6 (BioGRID) [PMID 22863883]; ASNS (BioGRID) [PMID 22863883]; ASRGL1 (BioGRID) [PMID 35831314]; ATIC (BioGRID) [PMID 22863883]; BIRC3 (BioGRID) [PMID 30948266]; CAPN2 (BioGRID) [PMID 22863883]; CAPNS1 (BioGRID) [PMID 22863883]; CARS1 (BioGRID) [PMID 26344197]; CAV2 (IntAct/BioGRID) [PMID 31980649]; CDK5R1 (IntAct/BioGRID) [PMID 26186194, 28514442]; CENPM (BioGRID) [PMID 33961781]; CFC1 (BioGRID) [PMID 33961781]; CHORDC1 (IntAct/BioGRID) [PMID 26496610]; CMBL (BioGRID) [PMID 24981860]; COP1 (BioGRID) [PMID 37689310]; DDX17 (BioGRID) [PMID 26344197]; DNAAF4 (BioGRID) [PMID 33961781]; DNAJB4 (BioGRID) [PMID 35831314].
PLPBP interacts with DOK2 (IntAct/BioGRID) [PMID 31980649]; EIF4E (BioGRID) [PMID 22863883]; ENSA (BioGRID) [PMID 26344197]; FAHD1 (BioGRID) [PMID 33961781]; FARP1 (IntAct/BioGRID) [PMID 32203420]; FCGR2A (IntAct/BioGRID) [PMID 26186194, 28514442]; FMNL2 (BioGRID) [PMID 33961781]; FRMPD2 (BioGRID) [PMID 33961781]; GGH (BioGRID) [PMID 33961781]; GNB2 (BioGRID) [PMID 37689310]; GPX7 (IntAct/BioGRID) [PMID 28514442, 33961781]; GRK2 (BioGRID) [PMID 26344197]; GSR (BioGRID) [PMID 22863883]; GTF3C4 (BioGRID) [PMID 22863883]; HEXB (BioGRID) [PMID 22863883]; HK1 (BioGRID) [PMID 22863883]; HNRNPA1 (BioGRID) [PMID 26344197]; HNRNPA3 (BioGRID) [PMID 26344197]; ISOC1 (BioGRID) [PMID 22863883]; KDM4A (IntAct/BioGRID) [PMID 24981860]; KDM5B (IntAct/BioGRID) [PMID 24981860]; LSM7 (BioGRID) [PMID 33961781]; MAP2K1 (IntAct/BioGRID) [PMID 31980649]; MCM2 (BioGRID) [PMID 25963833]; MCTS1 (BioGRID) [PMID 22863883].
PLPBP interacts with MOB2 (BioGRID) [PMID 24981860]; MYEF2 (BioGRID) [PMID 26344197]; MYO1E (BioGRID) [PMID 22863883]; NAE1 (BioGRID) [PMID 22863883]; NAGK (BioGRID) [PMID 22863883]; NDUFS3 (BioGRID) [PMID 27499296]; NME4 (BioGRID) [PMID 27499296]; NUDT13 (BioGRID) [PMID 33961781]; OGFOD1 (BioGRID) [PMID 22863883]; OXNAD1 (IntAct/BioGRID) [PMID 26186194, 28514442]; PAFAH1B2 (BioGRID) [PMID 22863883]; PAPOLA (BioGRID) [PMID 26344197]; PARD6B (IntAct/BioGRID) [PMID 26496610]; PCK2 (IntAct/BioGRID) [PMID 26496610]; PDIA4 (BioGRID) [PMID 22863883]; PHGDH (BioGRID) [PMID 26344197]; PHPT1 (BioGRID) [PMID 26344197]; PIH1D1 (BioGRID) [PMID 28515276]; PLEKHA4 (BioGRID) [PMID 31091453]; POU2F1 (BioGRID) [PMID 35831314]; PPP1R2 (BioGRID) [PMID 22863883]; PRCP (BioGRID) [PMID 22863883]; PRMT1 (BioGRID) [PMID 34728620]; PTMA (BioGRID) [PMID 22863883]; RASA1 (IntAct/BioGRID) [PMID 31980649].
PLPBP interacts with RAVER1 (BioGRID) [PMID 35831314]; RPA1 (IntAct/BioGRID) [PMID 26496610]; S100P (BioGRID) [PMID 35831314]; SATB1 (IntAct/BioGRID) [PMID 24981860]; SBDS (BioGRID) [PMID 26344197]; SH3PXD2B (BioGRID) [PMID 35831314]; SLC25A32 (IntAct/BioGRID) [PMID 26186194, 28514442]; SMS (BioGRID) [PMID 22863883]; SMU1 (BioGRID) [PMID 37689310]; SOX2 (IntAct/BioGRID) [PMID 26186194, 28514442]; SRSF6 (BioGRID) [PMID 24981860]; STK26 (BioGRID) [PMID 22863883]; STK38L (BioGRID) [PMID 24981860]; SUMO3 (BioGRID) [PMID 26344197]; TATDN1 (BioGRID) [PMID 22863883]; TBCB (BioGRID) [PMID 22863883]; TMEM101 (BioGRID) [PMID 33961781]; TOMM70 (BioGRID) [PMID 35831314]; TRA2B (BioGRID) [PMID 24981860]; TRIM67 (BioGRID) [PMID 36215168]; TUFM (BioGRID) [PMID 22863883]; TWF2 (BioGRID) [PMID 22863883]; UBE2K (BioGRID) [PMID 35831314]; UBXN1 (BioGRID) [PMID 22863883]; WWP2 (BioGRID) [PMID 31048545].
PLPBP interacts with YARS1 (BioGRID) [PMID 26344197]; YWHAE (BioGRID) [PMID 22863883]; ZRANB1 (BioGRID) [PMID 35944360].